# ZNF44 (zinc finger protein 44)

Organism: Homo sapiens
Source: ChIP-Atlas target genes
Method: ChIP-seq peaks within 1 kb of the transcription start site, averaged over public experiments; at most 1,000 genes are listed

Genes ranked by mean peak score (1000):
NPAS4, XKR7, IQSEC3, MTRNR2L2, MTRNR2L8, RBM45, HTR5A, CELSR3, GLRA1, RAB37, L1CAM, EPHA10, CPLX2, CHGB, BARHL1, FRRS1L, WASHC2C, SST, SNAP25, ZFYVE27, LHFPL5, RANBP3, WDR36, CDK5RAP1, FAM227B,
DTWD1, ANKRD36, KDM3A, DCP1A, STX16, TMEM230, MED23, HEMK2, LAMP1, PTPRS, ANKRD36C, IPO4, RTF2, SLC25A21, PLEKHM3, ABCC6, NAA16, MTRF1, SNRPB2, NEURL2, CTSA, H4C3, MAPK8IP2, RPS7, TRMT61B,
PRMT5, NOC3L, CWC25, IRF9, ENOSF1, CDIP1, H4C12, KAT5, MBIP, VWC2L, HPCA, MTIF2, HES3, GTF3C3, GTF2H3, EIF2B1, RNF130, KATNA1, FANCD2, HECTD1, CCDC59, LSM2, FANCL, INTS12, GSTCD,
RNASEH1, SDHAF3, LDAH, SCFD1, LEMD3, PMS2, AIMP2, ABCA3, GCFC2, NME1-NME2, NME1, H4C11, ZNF84, SLC39A3, DTD2, HEXA, RANBP2, OGDHL, RWDD1, ABT1, CRNKL1, CFAP61, THOC3, POLR2J3, ZSCAN12,
GTF2H2C, GTF2H2, ALG1, WFDC3, DNTTIP1, CHD1L, CYB5R4, EBAG9, EVI5, CCNL1, SLC7A6OS, PRMT7, TIGD1, EIF4E2, IKZF3, CCNC, UQCC1, TMEM242, RPL31, MRPL44, RAD50, NDUFAF1, PEX3, MFF, FITM2,
DR1, ADAT2, UTP11, SSNA1, RPS6, ANAPC2, RBM28, PSMF1, COPS8, POLR1B, CD274, TRIP4, MITD1, ZC3H6, SUPT3H, NBPF1, COMMD9, POLR3E, PET117, KAT14, TRMO, SNRPC, DHDDS, ZNF26, NDUFAF5,
ESF1, MIA2, DAD1, TBC1D32, GMCL1, PDRG1, ZNF165, NUP107, BCL7B, AAR2, ZNF721, RBM12, PIGG, CPNE1, EIF4A3, TMA16, INTS2, ACYP2, RMND5A, HDAC4, CKLF-CMTM1, CKLF, PLS1, GNPDA2, MFAP3,
FAM114A2, CPPED1, ZNF23, SAYSD1, KRR1, ZNG1A, EXOSC9, UNC80, TINF2, ZNF391, TRPC4AP, RRN3, NSUN5, COX16, SF3B5, ZSCAN30, NOL7, EIF3CL, EIF3C, AATF, UBE2Q1, EPM2A, STK4, PALB2, DCTN5,
COMMD2, SRRM3, KDM8, WDR4, VTA1, STMN3, NMBR, RPL5, ZNF292, ZFP1, ATG7, UGGT1, SECISBP2, STAT3, SRP19, GINS1, ABCF1, PGRMC2, RFC1, NCOA3, CFAP20, NAGK, HBQ1, SPOP, EXD2,
ASNSD1, ASDURF, OXA1L, NOP14, GRK4, TCAIM, BRMS1L, HSPE1-MOB4, HSPE1, HSPD1, CSTF1, AURKA, TPRKB, CCDC107, TMEM106B, NRL, DCAF11, SNRPB, PHOSPHO2, CFAP210, XRCC5, VMA12, POLDIP2, HEATR5A, G2E3,
RPS15A, PSMA6, ACAD9, LUC7L, EIF3E, USPL1, TTC14, SMG8, SCAND1, PTP4A2, HMGB1, CMTR2, ATG16L1, TCFL5, SF3B6, PSME3, FAM228B, PCNA, FRA10AC1, EFCAB13, STK25, GFM1, DHRS4, PAAF1, GOPC,
COA4, CEP295, PABPN1, NDUFS7, DNAJC6, ZNF843, RSL1D1, PTDSS1, MTERF3, BIRC5, RPL37A, PMVK, GATB, DDX18, COBLL1, CMTR1, ZNG1B, SLX1B, SLX1A, EIF3A, BOLA2B, BOLA2-SMG1P6, BOLA2, TM9SF1, RPL10A,
RAD54L2, RABGGTA, ODC1, TUBD1, RPS6KB1, MTHFSD, MRPS5, CCAR2, SPHK1, PTPRN, MMAA, WASHC2A, USP30, RALGAPA1, DNAJC10, ZCCHC7, SLC24A1, OPA1, NUBP1, INTS14, DUS2, DDX28, WTAP, SOD2, NAT10,
COPB1, CPQ, C10orf88, SCGN, PIK3R3, MUL1, MRS2, MRPL17, ZNF484, UBOX5, MMADHC, FASTKD5, DNAJC24, DNAH14, DCDC1, PHF3, MKS1, LRRC59, CHMP3, VRK2, VPS29, RAD9B, NANP, ZNF501, VGF,
PPP4R3B, NHLRC1, GDAP1L1, DHX40, RPS3A, DYNLRB2, CNPY3, YAE1, VPS25, IFT70A, TOP3B, SRP54, SLC30A6, NPPB, MARCHF4, NPRL2, EID2B, CYB561D2, CFAP36, CISD1, TMEM14B, PSMD3, CCT2, RPL27, NTSR2,
NOB1, TTPAL, TMX3, PPIL1, NUP153, MRPL21, IGHMBP2, FAM149B1, ECD, DSN1, CCDC102B, STX18, LTV1, LRP2BP, CEBPZ, ANKRD37, AARS2, TMEM208, NCOA7, LYPLA1, FBXL9P, FMNL3, BMS1, S100A9, RAB5IF,
HDAC2, WDR35, UMPS, TIMM21, PRORP, PPP2R3C, PIKFYVE, FUS, FBXO15, EIF2D, DMAP1, AGMAT, TBC1D19, SMIM26, PCNX4, LONP2, KCTD5, ABCC11, SCAPER, FAF1, NUFIP2, G6PC3, COG7, VPS45, RPS16,
ROMO1, NFS1, HUS1, CCDC88A, WASHC5, PBLD, NSMCE2, HNRNPH3, GZF1, SAMHD1, ZNF621, WDR11, SPNS1, SOWAHC, SEPTIN10, MED4, UFL1, HIBCH, EIF2S2, IFT38, CASC3, MFSD1, GINS3, XYLB, HEATR5B,
H4C15, H4C14, GPATCH11, APMAP, ADPGK, SEC23A, MIS18BP1, DHRS4L1, PPWD1, MLH1, GRM1, EPM2AIP1, CENPK, CCDC66, UNC50, THTPA, FASTKD2, COA5, ZKSCAN8, TMEM186, PMM2, PRMT2, PNN, IDH3B, ETNK1,
TRIAP1, THNSL1, SUMF1, SULT6B1, RPL37, PINX1, PIGF, CRIPT, CEBPZOS, CCDC92B, RPS20, POLE4, LAMTOR5, ZNG1E, BRF2, ZNF180, TACO1, ZNF337, STAM2, SF3A3, PSMC4, PPIP5K2, POLR3B, PCBP2, GIN1,
TP53I3, SLC25A26, TSLIG3A, COMMD4, BPHL, SULT1A4, SULT1A3, POMZP3, ACTR3, ZSCAN9, TBL3, DDX41, SLC35B3, RNF227, MRPL3, ZNF473, VRK3, RPTOR, PDE4C, MYNN, COA1, MRPL33, GJA10, ELOVL1, COMMD1,
CCT4, POLR1F, FCF1, ATXN1L, ATP5MC2, AREL1, TMEM181, TEFM, SELENOT, OSGEPL1, NSA2, NDUFS3, KBTBD4, GFM2, CC2D1A, BRME1, AKAP9, POLR3F, PKIG, NGDN, MOB4, DZANK1, DCPS, AHI1, USP37,
PARP2, COPS7B, CNOT9, ATP6V0D1, SKIC2, NELFE, MAGOH, ANKRD36B, MTX2, CYP20A1, ZCCHC3, THG1L, SLC39A13, SLC35A3, ALG10B, USP14, RARS1, NDUFA12, ERCC5, EFTUD2, DNAAF19, ATG5, SSBP1, SELENOI, RPS27A,
RPL6, PTPN11, CLHC1, CCNB1, ALG10, ADGRF3, ZNF891, ZNF10, PSMD8, MED31, IMPDH2, FAM177A1, DDX1, CDK11B, C17orf100, SLC38A12, SF3A2, RBM7, PLEKHJ1, NFU1, NAT9, KANSL3, GEMIN2, C11orf71, ANKEF1,
ZNF248, TUBE1, SMG1, SKA3, NID1, MRPL57, FAM229B, ATR, ZC3H14, TAF11, STARD6, RRM1, GPN1, CCDC121, C18orf54, TSR3, NUDT15, NOC4L, LRRC37A3, GNPTG, FGFBP3, EXD1, DDX51, CHP1, RSPH3,
RGPD8, RGPD6, RGPD5, CHRNB2, ATIC, USP40, TOMM34, DBI, COG6, ZNG1C, C2orf76, TUFM, TDP2, TAMM41, SNRPF, SH2B1, COX18, C17orf75, ACOT13, ZBTB45, TUBG1, RPL13, RETREG3, PPIG, GDAP1,
EAPP, ATP5F1B, RTTN, NUP42, MRPS31, MRPS18C, HINT3, HELQ, BBS5, ATP6V1C1, AKAP11, TFB1M, SNRPD1, PSMD14, MRPL39, DPY30, NR1H3, HIKESHI, ARL6IP1, ACP2, ZNF219, ZFPL1, TSEN54, RIOK1, NUP214,
CDCA5, CASKIN2, CAGE1, UQCC4, UBAP2, TSG101, HNRNPA1L2, ZC3H3, SCNM1, NHEJ1, LYSMD1, GPR6, ARHGAP5, TRAPPC4, RPS25, PHF1, CBFA2T2, XRN2, SNF8, POLR2K, NAA20, ERLIN2, EEF2KMT, CCDC91, ZC3HC1,
IFT70B, TSN, TSEN15, THUMPD3, RBM42, MOCS3, METTL9, DPM1, CCDC174, RPS21, PNPT1, NUP62, KIF15, KIAA1143, IL4I1, IARS1, E2F6, ATF5, TCP1, NAGPA, MSL2, MRPL18, KLHL7, GAS2L3, CYCS,
CSE1L, CLU, ANKAR, VPS33A, TMEM14A, SEC14L1, NUTM1, NOP10, NOL10, IFNGR1, ERCC4, ABCB6, TRIM67, TAF5, MMUT, MMP24, HBS1L, GTF2H2C_2, CWF19L1, CENPQ, ATXN2L, ZSCAN26, ZFPM1, THUMPD2, PRIM2,
POLR2C, NDUFS4, METTL8, DNA2, DCAF17, CBX1, AIP, WDR6, RNF6, RMDN2, MAPK6, GATAD2A, ZBTB6, SEZ6, SEPSECS, MAVS, FANCI, AURKAIP1, ZMPSTE24, PARL, NDUFB3, LSM8, HYCC2, CCDC43, ZBTB49,
YWHAB, LYAR, LIMA1, LCLAT1, KLHL12, ITFG2, CCNT2, TTI1, SLC25A51, RPRD1B, RNF149, PIGO, PA2G4, EIF1AD, BANF1, ZNF268, TIMM23, STYXL1, KLHL20, KDM1A, CTNNBL1, ARPC1A, TRIM37, TM9SF4, ERGIC3,
TOR1A, CDC50A, METTL1, HLTF, TSLIG3B, EEF1AKMT3, CD320, CCDC28A, ATP5MC3, POMT1, NUF2, NOMO2, MCAT, DFFB, CEP104, ZNF205, WDR55, THBS4, MTX3, MTERF1, KCNK12, EMC4, DUS1L, DHX33, ALKBH3,
TAF8, PSMD7, PDCD6IP, FOXJ3, DIABLO, CCDC83, ZNF528, TRAK2, STRADB, PSMD9, POLR1H, NUDT4, LSM5, HPD, GID8, FASTKD1, DIDO1, TXNDC16, SNX11, RNMT, RAB3C, MRTFB, MORN2, IST1, H2BC17,
H2AC17, GPR137C, MIMS1, ERCC6L2, DHX57, BBS2, ZNF184, STK36, SNRNP200, RNF25, EIF2B5, CCDC150, C6orf89, ACTL6B, SDR39U1, RBM18, NUS1, MRRF, MC1R, MAPKAPK5, EIF2B3, DDX19A, CHRM4, CHFR, ZNF2,
USP42, SAP30BP, RECQL5, PMS1, ORMDL1, NOP9, NCK1, MARCHF8, DNAJC11, DHRS1, ZNF778, TSGA10, RSRP1, REXO5, POU2F1, NFX1, FANCF, ERLEC1, ERI2, CDADC1, CBFB, C2orf15, ATP9B, ASB3, ZDHHC7,
XPO5, VPS16, TTC17, TRMT44, SPAG4, RLF, RBSN, POLH, PHF20, PCED1A, NOP16, MTBP, MRPS23, MRPL4, MRPL13, HIGD2A, GOSR2, B3GAT3, ACOX3, UBB, TFIP11, RIF1, RCBTB2, RBL1, PRPF6,
MICU2, KIDINS220, VCPKMT, THAP5, PCID2, NR1H2, NEK9, MRPL58, MEIS1, MCOLN1, LOC112694756, LAMTOR3, L3HYPDH, JKAMP, FTCDNL1, DUSP28, DNAJB9, CUL4A, CHGA, C2orf42, ANKMY1, ADI1, WDR53, SRSF11, RBM34,
NOP58, MTMR6, MIA3, LRRC40, FBXO45, CTR9, ATG14, AGBL3, TBP, PSMB1, IFT172, CENPS-CORT, CENPS, AMMECR1L, TM2D1, RPL26L1, PDE1C, UTP25, SRSF6, SPEF2, SLC5A6, RAD9A, RABL2B, PSMB2, FBXW9,
DPP8, C12orf43, ATRAID, ASCC3, AQR, ZNF624, TATDN3, PTRHD1, NSL1, KIF16B, KDM2A, FDX2, ESD, DPY19L4, CENPO, CDK7, TOX4, TOMM22, TMEM41A, SRP68, RAB2B, MRPL53, MDP1, LLPH, CRCP
